Organism: Homo sapiens
Source: CellMarker 2.0
Tissue: Intestine
Condition: Colorectal Cancer

Marker genes (1):
- TBX21 (T-box transcription factor 21): experiment (PMID 35192548)

Cell type: T helper 1(Th1) cell, Intestine, Colorectal Cancer
Cell Ontology: CL:0000545
Papers: Multiplexed single-cell analysis reveals prognostic and nonprognostic T cell types in human colorectal cancer. JCI insight 2022 (PMID 35192548)
